Set: histone deacetylase binding (GO:0042826)
Species: Caenorhabditis elegans
Database: WormEnrichr library GO Molecular Function 2018
Set type: genes annotated to a Gene Ontology molecular function

Genes (9):
blmp-1 F10E7.11 fos-1 lin-40 lin-53 mep-1 pop-1 T07F8.4 zhit-1
